# Absent gallbladder

Organism: Homo sapiens
Source: Human Phenotype Ontology gene annotations

A developmental defect in which the gallbladder fails to form.

Genes with this phenotype in their diseases (7):
- CC2D2A (coiled-coil and C2 domain containing 2A): Meckel syndrome 6 (OMIM:612284, 1/11)
- CNOT1 (CCR4-NOT transcription complex subunit 1): Pancreatic agenesis-holoprosencephaly syndrome (ORPHA:556955, frequent)
- FOXF1 (forkhead box F1): Congenital alveolar capillary dysplasia (ORPHA:210122, occasional)
- GATA6 (GATA binding protein 6): heart defects, congenital, and other congenital anomalies (OMIM:600001, 4/15)
- INTU (inturned planar cell polarity protein): short-rib thoracic dysplasia 20 with polydactyly (OMIM:617925)
- RFX6 (regulatory factor X6): hypoplastic pancreas-intestinal atresia-hypoplastic gallbalder syndrome (OMIM:615710, 8/10)
- SON (SON DNA and RNA binding protein): ZTTK syndrome (OMIM:617140, 1/7); ZTTK syndrome (ORPHA:500150, occasional)

Identifier: HP:0011467
Synonyms: Agenesis of the gallbladder; Aplasia of the gallbladder
Parent terms: is a Aplasia/Hypoplasia of the gallbladder
